GO Biological Process Annotations 2015
Organism: Homo sapiens
Source: Harmonizome

negative regulation of neutrophil apoptotic process: CXCR2
  Any process that stops, prevents, or reduces the frequency, rate, or extent of neutrophil apoptotic process. (Gene Ontology, GO_0033030)
regulation of eosinophil activation: CCR2, CD300A, F2RL1, STX4
  Any process that modulates the frequency, rate or extent of eosinophil activation. (Gene Ontology, GO_1902566)
regulation of interleukin-13 secretion: GATA3, IFNA2, PAEP, PRKCZ, TNFRSF21
  Any process that modulates the frequency, rate or extent of interleukin-13 secretion. (Gene Ontology, GO_2000665)
regulation of osteoclast proliferation: GREM1, OCSTAMP, TNFAIP3
  Any process that modulates the rate, frequency, or extent of the multiplication or reproduction of osteoclasts, resulting in the expansion of an osteoclast cell population. (Gene Ontology, GO_0090289)
regulation of glutathione peroxidase activity: SNCA
  Any process that modulates the frequency, rate or extent of glutathione peroxidase activity. (Gene Ontology, GO_1903282)
response to chlorate: PDX1, PTCH1
  Any process that results in a change in state or activity of a cell or an organism (in terms of movement, secretion, enzyme production, gene expression, etc.) as a result of a chlorate stimulus. (Gene Ontology, GO_0010157)
purine nucleoside bisphosphate catabolic process: MLYCD, NUDT7
  The chemical reactions and pathways resulting in the breakdown of a purine nucleoside bisphosphate, a compound consisting of a purine base linked to a deoxyribose or ribose sugar esterified with one phosphate group attached to each of two different hydroxyl groups on the sugar. (Gene Ontology, GO_0034034)
cellular response to morphine: AIF1, OPRM1, PPP1R9B
  Any process that results in a change in state or activity of a cell (in terms of movement, secretion, enzyme production, gene expression, etc.) as a result of a morphine stimulus. Morphine is an opioid alkaloid, isolated from opium, with a complex ring structure. (Gene Ontology, GO_0071315)
stress-induced mitochondrial fusion: STOML2
  Merging of two or more mitochondria within a cell to form a single compartment, as a result of a disturbance in cellular homeostasis. (Gene Ontology, GO_1990046)
negative regulation of synaptic vesicle clustering: PTEN
  Any process that stops, prevents or reduces the frequency, rate or extent of synaptic vesicle clustering. (Gene Ontology, GO_2000808)
negative regulation of macrophage fusion: STAT1
  Any process that stops, prevents, or decreases the frequency, rate or extent of macrophage fusion. (Gene Ontology, GO_0034240)
cardiac endothelial cell differentiation: NOTCH1, NRG1, SMAD4, SOX17, SOX18
  The process in which a relatively unspecialized cell acquires the specialized structural and/or functional features of a cardiac endothelial cell. (Gene Ontology, GO_0003348)
regulation of endocannabinoid signaling pathway: ABHD6, MGLL
  Any process that modulates the frequency, rate or extent of endocannabinoid signaling pathway. (Gene Ontology, GO_2000124)
dibenzo-p-dioxin catabolic process: CYP1A1
  The chemical reactions and pathways resulting in the breakdown of dibenzo-p-dioxin, a substance composed of two benzene rings linked by two ether bonds. (Gene Ontology, GO_0019341)
negative regulation of receptor recycling: AP1AR, OPTN, PCSK9, TRAT1
  Any process that stops, prevents, or reduces the rate of receptor recycling. (Gene Ontology, GO_0001920)
regulation of l-arginine import: ARG1
  Any process that modulates the frequency, rate or extent of L-arginine import. L-arginine import is the directed movement of L-arginine, the L-enantiomer of 2-amino-5-guanidinopentanoic acid, into a cell or organelle. (Gene Ontology, GO_0010963)
sequestering of triglyceride: ENPP1, IL1B, TNF
  The process of binding or confining any triester of glycerol such that it is separated from other components of a biological system. (Gene Ontology, GO_0030730)
stem cell fate determination: ASCL1, NTF4, POU6F2
  The process in which a cell becomes capable of differentiating autonomously into a stem cell regardless of its environment; upon determination, the cell fate cannot be reversed. (Gene Ontology, GO_0048867)
formate transport: SLC26A6
  The directed movement of formate into, out of or within a cell, or between cells, by means of some agent such as a transporter or pore. (Gene Ontology, GO_0015724)
mitotic chromosome movement towards spindle pole: CENPE, DLGAP5, KATNB1
  The cell cycle process in which the directed movement of chromosomes from the center of the spindle towards the spindle poles occurs. This mediates by the shortening of microtubules attached to the chromosomes, during mitosis. (Gene Ontology, GO_0007079)
lipoate biosynthetic process: LIAS, LIPT2
  The chemical reactions and pathways resulting in the formation of lipoate, 1,2-dithiolane-3-pentanoate, the anion derived from lipoic acid. (Gene Ontology, GO_0009107)
branched-chain amino acid transport: SLC38A7, SLC3A2, SLC6A15, SLC6A17
  The directed movement of branched-chain amino acids into, out of or within a cell, or between cells, by means of some agent such as a transporter or pore. Branched-chain amino acids are amino acids with a branched carbon skeleton without rings. (Gene Ontology, GO_0015803)
cerebellum morphogenesis: ABL1, ABL2, GAS1, GNPAT, LMX1B, LRP6
  The process in which the anatomical structure of the cerebellum is generated and organized. The cerebellum is the portion of the brain in the back of the head between the cerebrum and the pons. The cerebellum controls balance for walking and standing, modulates the force and range of movement and is involved in the learning of motor skills. (Gene Ontology, GO_0021587)
polyamine acetylation: SAT1, SAT2
  The modification of polyamines by addition of acetyl groups. (Gene Ontology, GO_0032917)
gdp biosynthetic process: GUK1
  The chemical reactions and pathways resulting in the formation of GDP, guanosine 5'-diphosphate. (Gene Ontology, GO_0046711)
keratinocyte activation: KRT2
  A change in the morphology or behavior of a keratinocyte resulting from exposure to an activating factor such as a cellular or soluble ligand. Upon activation, keratinocytes become migratory and hyperproliferative, and produce growth factors and cytokines. (Gene Ontology, GO_0032980)
ferrous iron transport: SLC11A2, SLC39A14
  The directed movement of ferrous iron (Fe(II) or Fe2+) ions into, out of or within a cell, or between cells, by means of some agent such as a transporter or pore. (Gene Ontology, GO_0015684)
maintenance of symbiont-containing vacuole by host: AQP1
  The process in which a host organism maintains the structure and function of a symbiont-containing vacuole. The symbiont-containing vacuole is a membrane-bounded vacuole within a host cell in which a symbiont organism resides, and can serve to reduce pathogenicity of invading symbionts by restricting them to the vacuolar compartment. (Gene Ontology, GO_0085018)
blue light signaling pathway: CRY1, CRY2
  The series of molecular signals initiated upon sensing of blue light by photoreceptor molecule, at a wavelength between 400nm and 470nm. (Gene Ontology, GO_0009785)
peptidyl-proline hydroxylation to 4-hydroxy-l-proline: EGLN1, EGLN2, EGLN3, P4HA1, P4HA2, P4HB
  The modification of peptidyl-proline to form 4-hydroxy-L-proline; catalyzed by procollagen-proline,2-oxoglutarate-4-dioxygenase. (Gene Ontology, GO_0018401)
